KPL1
Homo sapiens, Harmonizome dataset CCLE Cell Line Gene CNV Profiles

Set type: cell line
Association: gene-cell line associations by copy number variation of gene across cell lines
Measurement: copy number variation by microarray

High copy number (502):
KCNB1, KYAT1, ATP1A1-AS1, ATP1A1, MAB21L3, SLC22A15, NFATC2, MIR3194, TSHB, TSPAN2, NGF, NHLH2, CASQ2, VANGL1, ATP9A, SALL4, OLFML3, LPIN3, EMILIN3, PLCG1, ZFP64, ATXN7, PSMD6-AS2, PSMD6, BMP7,
PREX1, ARFGEF2, LINC00494, NCOA3, LOC100131496, SULF2, ADAMTS9, PRICKLE2, PRICKLE2-AS1, LINC00994, PRICKLE2-AS2, PRICKLE2-AS3, ADAMTS9-AS2, KCND3, PARD6B, BCAS4, NTNG1, THOC7, C3orf49, PRMT6, EYA2, LOC400927, SKA2, RAD51C, PPM1E,
TEX14, TRIM37, SIKE1, TRIM33, TBX2, TBX4, NACA2, LINC02875, CEP15, FEZF2, PTPRG-AS1, LINC00698, BCAS3, DCLRE1B, AP4B1, BCL2L15, AP4B1-AS1, PTPN22, HIPK1, RSBN1, VAV3-AS1, SLC25A24, CHD6, SNTN, SYNPR-AS1,
SYNPR, TOP1, PECAM1, SYT6, CYP24A1, PFDN4, DOK5, ZNF217, SUMO1P1, MIR4756, AMPD1, DENND2C, CSDE1, NRAS, BCAS2, ZMYND8, FSCB, LOC653653, WFDC21P, SCARNA20, HEATR6, TBC1D3P1-DHX40P1, RPS6KB1, CA4, RNFT1,
MIR4737, BRIP1, INTS2, SYCP1, TBC1D3P2, EFCAB3, PTPRG, CHCT1, APPBP2, USP32, PPM1D, NBPF4, GLDN, DCAF13P3, AP4E1, GSTM2, GABPB1, SLC27A2, HDC, GABPB1-AS1, MIR4712, GABPB1-IT1, USP8, METTL2A, TBX20,
SLC4A4, VMP1, MIR21, GNB5, MIR1266, BCL2L10, ONECUT1, TRPM7, SPPL2A, USP50, LINC01060, DMXL2, TMOD3, SCG3, TMOD2, LYSMD2, LEO1, CYP19A1, TIPE3, MIR4713, LOC100506384, ATP8B4, FAM227B, FGF7, DTWD1,
ZHX3, TLK2, PMP22, TANC2, MED13, TUBD1, MAPK6, ATOSA, MYO5C, ARPP19, MYO5A, NHP2, RMND5B, PTPRT, MARCHF10, MRC2, EDN3, VAV3, PHACTR3, SMG8, PRR11, MIR301A, MIR454, GDPD1, MIR646HG,
CDH26, MIR4533, UNC13C, N4BP3, WDR72, MIR942, TTF2, TRIM45, VTCN1, CD101, PHTF1, FAM217B, PPP1R3D, SYCP2, NELFCD, SLMO2-ATP5E, PRELID3B, TUBB1, ATP5F1E, CTSZ, ZNF831, MIR4729, YPEL2, DHX40, PTRH2,
SUGCT, SLC35E2A, CDK11A, CDK11B, LINGO2, RAB22A, CD58, CADPS, GNAS, APCDD1L, APCDD1L-DT, MAN1A2, CD2, MIR320B1, FAM153CP, IGSF3, CUEDC1, MRPS23, CLTC, VAPB, BCAS1, ERCC6, ELK2AP, SRSF1, VEZF1,
NPEPL1, STX16, STX16-NPEPL1, MIR298, GNAS-AS1, MIR296, TENT5C, PTGFRN, CCDC170, MIR4325, LPO, MPO, MKS1, EPX, OR4D2, MSX2P1, OR4D1, DYNLL2, SUPT4H1, FAM209B, FAM209A, RTF2, GCNT7, AURKA, CSTF1,
CASS4, TSPOAP1, MIR4736, MIR142, PPP4R1L, GDAP2, SPO11, MTRNR2L3, MIMS2, MC3R, CIMIP1, CTCFL, MIR4532, PCK1, ZBP1, PMEPA1, TFAP2C, RBM38, TSPOAP1-AS1, RAE1, CBLN4, HSF5, RNF43, SEPTIN4, MTMR4,
QTGAL, METRNL, APOH, LIMD2, LOC729683, STRADA, FAM20A, MIR4524A, ABCA6, MIR4524B, TACO1, ADAM30, PRKAR1A, WIPI1, MIR635, SLC16A6, ARSG, LOC440461, PRR29, ICAM2, GH2, TCAM1P, GH1, CSH2, CD79B,
CSH1, ERN1, ABCA10, MIR634, CCDC47, FTSJ3, PSMC5, DDX42, SMARCD2, ABCA9, ABCA8, MAP3K3, PSMD12, NBPF7P, REG4, HMGCS2, NOTCH2, KCNH6, CYB561, ACE, AXIN2, AMZ2, SCN4A, CSHL1, HELZ,
ABCA5, AMZ2P1, GNA13, CACNG5, INF2, VESTAR, AKT1, ZBTB42, SIVA1, ADSS1, LINC00674, SNORA50C, SNORD104, STK10, KPNA2, DCAF7, ESR1, DSCR4, DSCR8, RGS9, UGT1A8, GSTM1, PHGDH, NOL11, SNORA38B,
TEX2, CACNG4, C17orf58, BPTF, CACNG1, DPH7, MRPL41, PRKCA, PLEKHM1P1, HTR2A, MAGI3, TSHZ2, ESD, PITPNC1, PNPLA7, ARHGAP27P1, MILR1, MIR5047, MIR3064, POLG2, UBE2V1, PEDS1-UBE2V1, PEDS1, DDX5, USP25,
CEP112, MIR4738, UNK, H3-3B, TRERNA1, CEP95, SPATA2, MAP1LC3B, C16orf95, RNF114, FBXO31, FOXA1, GALK1, LOC400548, CIBAR2, LINC00311, LOC727710, MIR5093, SLC25A19, SMURF2, SLC9A8, PCDH15, ERLN, SAP30BP, MIR645,
MAF, ITGB4, SNAI1, KLHDC4, SLC7A5, JPH3, CA5A, MIR3678, BANP, ZDHHC7, MIR3182, RECQL5, SMIM5, MECOM, LIN52, RIPOR3, MIR5189, ZFPM1, KIAA0513, DYNLRB2, TSEN54, TMEM94, CASKIN2, CEBPB, ZCCHC14,
GRB2, CYBA, MVD, IL17C, LOC100287036, GRIA3, PTPN1, CRISPLD2, LINC01270, ZNF469, KLHL36, FOXF1, FENDRR, COTL1, USP10, HSBP1, CLMB, MIR1910, PABPN1L, GINS2, COX4I1, TRAPPC2L, GSE1, CDT1, APRT,
DNAAF1, HSDL1, GALNS, OSGIN1, HSD17B2, FLJ30679, MTHFSD, FOXC2, FOXL1, LOC100129617, RNF166, SNAI3, SNAI3-AS1, MIR4722, CTU2, MYO15B, MEAK7, LOC146513, LINC00917, PIEZO1, SMYD3, LLGL2, EMC8, WFDC1, KCNG4,
MBTPS1, TAF1C, NECAB2, ADAD2, MPHOSPH6, SDR42E1, CBFA2T3, ATP2C2, LINC00304, LOC400558, ACSF3, MLYCD, SLC38A8, XIAP, IRF8, MIR4720, FGGY, SLC22A31, CDH15, GAN, CMTR2, SPATA2L, ZNF778, CHST4, ZNF19,
THOC2, TAT

Low copy number (268):
PRODH, NXF5, SHISA4, RNPEP, ELF3, TIMM17A, PML, GALNT18, GABRA3, MIR1231, IPO9, EDA, LMOD1, POMK, HGSNAT, FNTA, POTEA, HOOK3, NAV1, DAB1, C1orf74, TRAF3IP3, HSD11B1, G0S2, IRF6,
MIR205, MIR205HG, CD34, ZDHHC11, SYNE1, BATF3, LINC00467, NEK2, MIR4260, MIR29B2, LOC148696, MIR29C, RCOR3, UTP25, GUSBP1, SERTAD4-AS1, SERTAD4, GARIN4, ATF3, NENF, RD3, SNORA16B, PACC1, PPP2R5A, TRAF5,
SLC30A1, MIR3122, DTL, TATDN3, FLVCR1-DT, FLVCR1, VASH2, ANGEL2, MGC45800, NSL1, CAMK1G, MIR1305, RPS6KC1, INTS7, PLXNA2, ARSB, OR4C46, OR4A5, SYT14, LPGAT1, CD46, PROX1, LINC00538, TUSC7, FSTL5,
CNTN5, TBC1D3B, LINC00290, RMST, OR5AK2, OR5AK4P, SEC14L1P1, C11orf96, ACCS, HSD17B12, TRIM51HP, OR4A16, OR4A15, SMYD2, CD82, OR5M1, OR9G4, OR9G9, OR5AP2, OR5AR1, OR9G1, EXT2, ACCSL, OR8I2, OR8H2,
OR5AS1, OR5F1, OR7E5P, OR10AG1, OR5D16, TRIM51, OR4C16, NKAIN3, OR5L2, OR5D18, OR8H3, OR8J3, OR8K5, OR5J2, APLNR, LRRC55, ALKBH3-AS1, ALKBH3, ALX4, OSBP, MIR3162, OR5AN1, OR4D9, OR4D11, OR5M10,
OR5I1, OR5W2, OR4C15, OR5M11, OR5L1, OR5D13, OR5D14, SYT13, OR5A2, OR5A1, OR5T2, PRG3, PRG2, P2RX3, CNOT12, SSRP1, FAM111A, DTX4, MPEG1, PATL1, OR4D10, OR5T3, LINC02716, OR5M3, OR5M9,
OR5M8, OR8U3, OR8U1, OR8J1, TP53I11, LOC100507384, LOC221122, SLC43A3, TIMM10, SLC43A1, GLYATL1, FAM111B, MIR4728, MIEN1, PNMT, TCAP, STARD3, PGAP3, KCNH1, OR8K3, OR5T1, OR8H1, OR8K1, TMX2, SELENOH,
BTBD18, CLP1, YPEL4, SMTNL1, MIR130A, RTN4RL2, SERPING1, UBE2L6, NEUROD2, PPP1R1B, OR4D6, ZDHHC5, MED19, PRDM11, LAMB3, CTNND1, GRB7, GLYAT, GLYATL2, CHST1, TMX2-CTNND1, CDK12, ZPBP2, KRTAP9-9, IKZF3,
ZFP91, ZFP91-CNTF, CNTF, OR9Q2, OR10W1, OR9I1, OR6Q1, STAC2, RPL19, CACNB1, ARL5C, PLXDC1, LRRC37A11P, FBXO47, KRTAP4-5, KRTAP4-4, KRTAP4-2, KRTAP4-3, KRTAP4-6, KRTAP4-9, KRTAP4-1, GSDMB, KRTAP9-2, LOC283194, OR10Q1,
TSPAN18, KRT10, KRT10-AS1, KRT28, KRT39, KRT23, KRT12, KRT20, KRTAP3-2, KRTAP3-1, KRTAP3-3, KRT40, KRTAP1-5, LPXN, OR5B21, OR5B12, OR5B2, GPR179, MRPL45, TNS3, KRTAP4-7, LASP1NB, LOC100131347, KRTAP4-12, KRTAP9-1,
KRTAP4-8, LOC645166, KRTAP9-4, WNT3, ORMDL3, MIR4727, SPMAP1, SNORA21, CWC25, PIP4K2B, OR1S2, OR1S1, KRTAP1-3, OR8U8, OR5B3, OR5B17, OR9Q1, SOCS7
